Disease: thrombophilia
Species: Caenorhabditis elegans
Database: Alliance of Genome Resources disease annotations
Description: A blood coagulation disease that is characterized by an increased tendency to form clots.
Identifier: DOID:2452
Synonyms: hypercoagulabilities; hypercoagulability; hypercoagulability state; thrombophilias
Parent terms: is a blood coagulation disease
Child terms with annotated genes: heparin cofactor II deficiency (1); thrombophilia due to thrombin defect (1); thrombophilia due to thrombomodulin defect (1); thrombotic thrombocytopenic purpura (9); disseminated intravascular coagulation (11); protein S deficiency (3); antithrombin III deficiency (2); protein C deficiency (1)
Evidence codes: IEA electronic annotation

Associated genes (3):
- W01C8.5 (DM13 domain-containing protein): implicated via orthology, IEA based on Thbd (Mmu)
- mthf-1 (putative methylenetetrahydrofolate reductase (NADPH)): implicated via orthology, IEA based on MTHFR (Hsa)
- srp-8 (Serpin domain-containing protein): implicated via orthology, IEA based on SERPINA10 (Hsa)

Further genes annotated to more specific terms (15):
scav-3 srp-7 srp-3 srp-6 mlt-11 Y55F3BR.2 srp-2 tag-290 scav-6 scav-5 scav-1 mec-1 C54D10.10 scav-2 scav-4
